Organism: Homo sapiens
Source: Gene Ontology annotations
Aspect: molecular function
Evidence codes: TAS traceable author statement

Genes annotated directly (1):
- SLC5A8 (solute carrier family 5 member 8): enables, TAS

GO term: iodide channel activity
Enables the energy-independent facilitated diffusion of iodide through a transmembrane aqueous pore or channel.
Identifier: GO:0160081
Parent terms: is a monoatomic anion channel activity; is a iodide transmembrane transporter activity
